positive regulation of protein localization to meiotic spindle pole body
Candida parapsilosis CDC317, Gene Ontology annotations

Any process that increases the frequency, rate or extent of protein localization to a meiotic spindle pole body.

Identifier: GO:0140434
Parent terms: is a regulation of protein localization to meiotic spindle pole body; is a positive regulation of protein localization to spindle pole body
Regulates: positively regulates protein localization to meiotic spindle pole body
Aspect: biological process
Evidence codes: IEA electronic annotation

Genes annotated directly (1):
- CDC5 (polo kinase): acts upstream of or within, IEA
